phagocytosis, engulfment
Caenorhabditis elegans, Gene Ontology annotations

The internalization of bacteria, immune complexes and other particulate matter or of an apoptotic cell by phagocytosis, including the membrane and cytoskeletal processes required, which involves one of three mechanisms: zippering of pseudopods around a target via repeated receptor-ligand interactions, sinking of the target directly into plasma membrane of the phagocytosing cell, or induced uptake via an enhanced membrane ruffling of the phagocytosing cell similar to macropinocytosis.

Identifier: GO:0006911
Parent terms: is a plasma membrane invagination; part of phagocytosis
Child terms with annotated genes: engulfment of apoptotic cell (12); cytoskeletal rearrangement involved in phagocytosis, engulfment (1)
Aspect: biological process
Evidence codes: IMP mutant phenotype

Genes annotated directly (1):
- ced-12 (Cell death abnormality protein 12): involved in, IMP PMID:11146658

Further genes annotated to more specific terms (11):
- mom-5 (Protein mom-5)
- ced-6 (Cell death protein 6)
- apr-1 (Adenomatous polyposis coli protein;Adenomatous polyposis coli protein-related protein 1)
- gsk-3 (Glycogen synthase kinase-3)
- ced-10 (Ras-related protein ced-10)
- psr-1 (Bifunctional arginine demethylase and lysyl-hydroxylase psr-1;JmjC domain-containing protein)
- ced-8 (Cell death abnormality protein 8)
- lis-1 (Lissencephaly-1 homolog)
- mig-2 (Ras-related C3 botulinum toxin substrate 1;Signal recognition particle protein)
- ced-2 (Cell death abnormality protein 2;SH3 domain-containing protein)
- ced-1 (Cell death abnormality protein 1)
